Phenotype: decreased cementoblast number
Species: Mus musculus
Database: Mouse Genome Informatics, Mammalian Phenotype annotations of single-gene genotypes
Description: fewer than the expected number of the large cuboidal cells differentiated from fibroblasts of the dental follicle (or possibly from Hertwig’s epithelial root sheath cells by epithelial-mesenchymal transformation) that, during formation of cellular cementum, secrete a layer of unmineralized extracellular matrix called cementoid; as cementoid deposition progresses, some cementoblasts become embedded in cementoid matrix and become cementocytes
Identifier: MP:0030552
Synonyms: reduced cementoblast number
Parent terms: is a decreased osteoblast cell number; is a abnormal cementoblast number

Genes whose perturbation gives this phenotype (1):
- Dmp1 (dentin matrix protein 1): Dmp1<tm1Mis>/Dmp1<tm1Mis> PMID:18573980
